Organism: Homo sapiens
Source: MSigDB 2026.2.Hs, Reactome pathways

Members (8):
- ALDH7A1 (aldehyde dehydrogenase 7 family member A1)
- BHMT (betaine--homocysteine S-methyltransferase)
- CHDH (choline dehydrogenase)
- DMGDH (dimethylglycine dehydrogenase)
- SARDH (sarcosine dehydrogenase)
- SLC22A4 (solute carrier family 22 member 4)
- SLC44A1 (solute carrier family 44 member 1)
- SLC44A2 (solute carrier family 44 member 2 (CTL2 blood group))

Set: REACTOME_CHOLINE_CATABOLISM
Choline catabolism
Exact source: R-HSA-6798163
